Organism: Mus musculus
Source: miEAA, GO Annotations indirect mature

microRNAs (1):
- mmu-miR-9-5p

microRNA set: positive regulation of retrograde axon cargo transport (GO:2001019)
